Organism: Sus scrofa
Source: Gene Ontology annotations
Aspect: biological process
Evidence codes: IEA electronic annotation

Genes annotated directly (1):
- FOXD1 (forkhead box D1): involved in, IEA

GO term: metanephric capsule development
The process whose specific outcome is the progression of the metanephric capsule over time, from its formation to the mature structure. The metanephric capsule is the tough fibrous layer surrounding the metanephros, covered in a thick layer of perinephric adipose tissue. It provides some protection from trauma and damage.
Identifier: GO:0072213
Parent terms: is a renal capsule development; part of metanephros development
Child terms with annotated genes: metanephric capsule morphogenesis (1)
